microRNA set: NONHSAG026962
Species: Homo sapiens
Database: miEAA, NPInter mature

microRNAs (4):
hsa-miR-1249-3p, hsa-miR-212-5p, hsa-miR-328-3p, hsa-miR-331-3p
